# Hyperprolinemia type 1 ORPHA:419

Organism: Homo sapiens
Source: Enrichr library Orphanet Augmented 2021
Set type: genes associated with a disease
Resource: http://www.orphadata.org/

Genes (101):
AC007325, ADCY2, ADCY5, ADCYAP1R1, ADGRA1, ADGRV1, ALDH1L1, ANK3, AQP4, ARHGEF4, ATP1A2, BMP7, CAMSAP3, CDK18, CECR2, CELSR2, CHDH, CHRNA4, CHST6, CHST9, CNTFR, CNTN2, CNTNAP2, COBL, DDX25,
DGCR5, DGCR6, DOC2B, DSCAML1, ERBB3, FGFR2, FGFR3, FUT9, GALNT17, GDPD2, GNAL, GPM6B, GPR37L1, GRIK3, GRM4, HAP1, HAPLN2, HHATL, HIF3A, IGSF21, INSYN1, KCNJ9, LGI4, MAP3K9, MAPK4,
MCF2L, MPPED1, MYH14, MYORG, NDRG2, NEBL, NRXN1, PAIP2B, PAK6, PCP4L1, PDZD2, PGBD5, PHLPP1, PLEKHH1, PLP1, PLXNB1, PNCK, PPP1R1B, PRMT8, PRODH, PTPN5, PTPRT, PTPRZ1, RAB11FIP4, RALGPS1,
RAPGEFL1, RGMA, RGS12, RND2, SCN4B, SEMA5B, SEMA6A, SGSM1, SHANK2, SHISA6, SLC25A29, SLC6A1, SLCO1A2, SMIM10L2A, SOX2, SOX21, SRCIN1, SRGAP3, STOX2, TMEM125, TPPP, TTYH1, USP54, VSNL1, WNK2,
ZDHHC11B
